Disease: Antley-Bixler syndrome
Species: Drosophila melanogaster
Database: Alliance of Genome Resources disease annotations
Description: A craniosynostosis that is characterized by radiohumeral synostosis present from the perinatal period.
Identifier: DOID:0081289
Synonyms: Antley and Bixler's syndrome; Antley-Bixler syndrome phenotype; combined partial deficiency of 17-hydroxylase and 21-hydroxylase; multisynostotic osteodysgenesis; multisynostotic osteodysgenesis with fractures; multisynostotic osteodysgenesis with long bone fractures
Parent terms: is a steroid inherited metabolic disorder; is a syndrome; is a craniosynostosis
Child terms with annotated genes: Antley-Bixler syndrome with disordered steroidogenesis (1); Antley-Bixler syndrome without disordered steroidogenesis (2)
Evidence codes: IEA electronic annotation

Associated genes (2):
- btl (breathless): implicated via orthology, IEA based on FGFR2 (Hsa)
- htl (heartless): implicated via orthology, IEA based on FGFR2 (Hsa)

Further genes annotated to more specific terms (1):
Cpr
